Organism: Xenopus tropicalis
Source: Gene Ontology annotations
Aspect: biological process
Evidence codes: IBA biological aspect of ancestor; IEA electronic annotation; ISS sequence or structural similarity

Genes annotated directly (5):
- ddx3x (DEAD-box helicase 3 X-linked): involved in, IBA
- ddx4 (DEAD-box helicase 4): involved in, IBA
- piwil2 (piwi-like RNA-mediated gene silencing 2): acts upstream of or within, ISS
- spata22 (spermatogenesis associated 22): acts upstream of or within, IEA
- spin1 (spindlin 1): acts upstream of or within, IEA

Further genes annotated to more specific terms (123):
- abhd2 (abhydrolase domain containing 2)
- adgb (androglobin)
- agfg1 (ArfGAP with FG repeats 1)
- alkbh5 (alkB homolog 5, RNA demethylase)
- ar (androgen receptor)
- armc2 (armadillo repeat containing 2)
- brdt (bromodomain, testis-specific)
- btbd18 (BTB domain containing 18)
- cdyl (chromodomain Y like)
- cfap157 (cilia and flagella associated protein 157)
- cfap206 (cilia and flagella associated protein 206)
- cfap43 (cilia and flagella associated protein 43)
- cfap44 (cilia and flagella associated protein 44)
- cfap47 (chromosome X open reading frame 22)
- cfap61 (cilia and flagella associated protein 61)
- cfap65 (cilia and flagella associated protein 65)
- cnbd2 (cyclic nucleotide binding domain containing 2)
- cxcr4 (C-X-C motif chemokine receptor 4)
- dazl (deleted in azoospermia-like)
- dcaf13 (DDB1 and CUL4 associated factor 13)
- dmc1 (DNA meiotic recombinase 1)
- dnah12 (dynein, axonemal, heavy chain 12)
- dnd1 (DND microRNA-mediated repression inhibitor 1)
- drc7 (dynein regulatory complex subunit 7)
- fkbp6 (FKBP prolyl isomerase family member 6)
- fndc3a (fibronectin type III domain containing 3A)
- gmcl1 (germ cell-less, spermatogenesis associated 1)
- grb2 (growth factor receptor bound protein 2)
- ift20 (intraflagellar transport 20)
- ift25 (intraflagellar transport 25)
- iftap (intraflagellar transport associated protein)
- iqcg (IQ motif containing G)
- jag2 (jagged 2)
- katnal1 (katanin p60 subunit A-like 1)
- larp7 (La ribonucleoprotein domain family member 7)
- lgr4 (leucine-rich repeat containing G protein-coupled receptor 4)
- LOC100485551 (protein spire homolog 1)
- LOC100488959 (meiosis-specific coiled-coil domain-containing protein MEIOC)
- LOC100489248 (tubulin monoglycylase TTLL3)
- LOC100490189 (tubulin monoglycylase TTLL3)
- LOC100493511 (tubulin monoglycylase TTLL3)
- LOC100495973 (polyamine-modulated factor 1-binding protein 1)
- LOC100496184
- LOC100496251 (tubulin monoglycylase TTLL3)
- LOC101730880 (tubulin monoglycylase TTLL3)
- LOC101730911 (tubulin monoglycylase TTLL3)
- LOC101733112 (protein nanos)
- LOC101734221 (tubulin monoglycylase TTLL3)
- LOC105946870 (tubulin monoglycylase TTLL3)
- LOC105947023 (tubulin monoglycylase TTLL3)
- LOC116408257 (tubulin monoglycylase TTLL3-like)
- LOC116408313 (protein TASOR-like)
- LOC116409496 (tubulin monoglycylase TTLL3-like)
- LOC116409788 (tubulin monoglycylase TTLL3-like)
- LOC116410516 (tubulin monoglycylase TTLL3-like)
- LOC116411000 (tubulin monoglycylase TTLL3-like)
- m1ap (meiosis 1 associated protein)
- mael (maelstrom spermatogenic transposon silencer)
- mea1 (male-enhanced antigen 1)
- mei4 (meiosis-specific 4 homolog (S. cerevisiae))
- meioc.2 (meiosis-specific coiled-coil domain-containing protein MEIOC gene 2)
- mettl14 (methyltransferase 14, N6-adenosine-methyltransferase non-catalytic subunit)
- mov10l1 (Mov10 like RNA helicase 1)
- mtrr (5-methyltetrahydrofolate-homocysteine methyltransferase reductase)
- nanos1 (nanos homolog 1)
- nanos2 (C2HC-type zinc finger 2)
- nanos3 (nanos homolog 3)
- ndc80 (NDC80 kinetochore complex component)
- nicol1 (NELL2 interacting cell ontogeny regulator 1)
- nme5 (NME/NM23 family member 5)
- nr0b1 (nuclear receptor subfamily 0 group B member 1)
- pafah1b2 (platelet activating factor acetylhydrolase 1b catalytic subunit 2)
- piwil1 (piwi-like RNA-mediated gene silencing 1)
- piwil3 (piwi-like RNA-mediated gene silencing 3)
- piwil4 (piwi-like RNA-mediated gene silencing 4)
- pld6 (phospholipase D family member 6)
- pmfbp1 (polyamine modulated factor 1 binding protein 1)
- pum1 (pumilio RNA binding family member 1)
- rfx2 (regulatory factor X2)
- ropn1l (rhophilin associated tail protein 1-like)
- rsph1 (radial spoke head component 1)
- sass6 (SAS-6 centriolar assembly protein)
- sec23ip (SEC23 interacting protein)
- six6os1 (six6 opposite strand transcript 1)
- spata6 (spermatogenesis associated 6)
- spata6l (spermatogenesis associated 6-like)
- spef2 (sperm flagellar 2)
- spire1 (spire-type actin nucleation factor 1)
- spire2 (spire-type actin nucleation factor 2)
- spmap2 (sperm microtubule associated protein 2)
- spmip7 (sperm microtubule inner protein 7)
- stau1 (staufen double-stranded RNA binding protein 1)
- stra8 (stimulated by retinoic acid 8)
- syce3 (synaptonemal complex central element protein 3)
- sycp3 (synaptonemal complex protein 3)
- tcfl5 (transcription factor-like 5 (basic helix-loop-helix))
- tdrd1 (tudor domain containing 1)
- tdrd12 (tudor domain containing 12)
- tdrd5 (tudor domain containing 5)
- tdrd6 (tudor domain containing 6)
- tdrd7 (tudor domain containing 7)
- tdrkh (tudor and KH domain containing)
- tdrp (testis development related protein)
- tex11 (testis expressed 11)
- tex14 (testis expressed 14, intercellular bridge forming factor)
- tex15 (testis expressed 15, meiosis and synapsis associated)
- topaz1 (testis and ovary specific TOPAZ 1)
- tpgs1 (tubulin polyglutamylase complex subunit 1)
- trip13 (thyroid hormone receptor interactor 13)
- trmt9bl (tRNA methyltransferase 9B like)
- ttc12 (tetratricopeptide repeat domain 12)
- ttll1 (tubulin tyrosine ligase like 1)
- ttll3 (tubulin tyrosine ligase like 3)
- ttll5 (tubulin tyrosine ligase like 5)
- XB5950141 (uncharacterized XB5950141)
- xrn2 (5'-3' exoribonuclease)
- yif1b (Yip1 interacting factor homolog B, membrane trafficking protein)
- zar1 (zygote arrest 1)
- zar1l (zygote arrest 1 like)
- zar1l2 (zygote arrest 1 like 2)
- zglp1 (zinc finger GATA like protein 1)
- zp3 (provisional ortholog of zona pellucida glycoprotein 3)
- zp3.2 (zona pellucida glycoprotein 3 gene 2)

GO term: gamete generation
The generation and maintenance of gametes in a multicellular organism. A gamete is a haploid reproductive cell.
Identifier: GO:0007276
Parent terms: is a multicellular organismal reproductive process; part of sexual reproduction
Child terms with annotated genes: germ cell development (56); female gamete generation (33); primordial germ cell migration (2); male gamete generation (100)
